Gene set: neoplasm of the nervous system
Species: Homo sapiens
Database: Harmonizome dataset GWASdb SNP-Phenotype Associations
Link: http://jjwanglab.org/gwasdb/gwasdb2/gwasdb2/go_trait/HP:0004375
Set type: phenotype
Association: gene-phenotype associations by manual GWAS curation
Measurement: genetic association by data aggregation from genome-wide association and other genetic association studies

Genes (160):
BARD1, TERT, CASC15, CDKN2B-AS1, LMO1, CDKN2B, MLLT10, SLC25A24, RTEL1, HACE1, PHLDB1, LRP1B, HSD17B12, KIF26B, DGKI, SHANK2, MGMT, LIN28B, SMYD3, SLC24A3, SLC35A3, EGFR, DBT, RSRC1, TRAF5,
CPZ, XPO4, DDX4, ACOT11, SSBP2, IKZF1, PLA2G4A, MIR205HG, CALCOCO2, IL31RA, KAZN, DNAH7, LRRC69, TIAM1, ABCA12, APBA2, USP10, KAT2B, LINC00189, DCC, SVBP, ABCC1, FARP1, CACNA1C, RLF,
MORC3, OGFRL1, FRMD8, PCSK6, IQSEC3, ITPR2, STIM2, PLD5, SLC39A10, MAN1B1, LOC146513, SHROOM3, ZMYND15, TTYH1, SLC71A1, LOC100507195, DRD1, TRMT13, SPHKAP, BTNL2, JARID2, STK4, ALKBH6, PEX14, SASS6,
DOCK1, RPRD2, CLIP3, NXPH1, SRGAP1, NR5A2, SKIC2, PNLIP, SCARB1, SLC22A4, PTPRO, GLCCI1, PAQR5, GPA33, ADARB2, AIFM2, SP100, ATF6, NRSN1, NKAIN3, UGT1A10, GTSF1, RNF168, IRF4, FAM13A,
DPH6, TOX, MRPL23, FOXP1, SH3YL1, ARHGEF10, OR2M7, ABCC13, SLC67A1-AS, MAMDC2, LOC285768, LEPR, DDAH1, SDK1, KCTD10, MED13L, PPA2, PARD3B, KCNK10, MMAB, ANKAR, SLC38A9, UBE3B, ARHGAP26, DLG2,
PRKN, GNAI1, NUDT3, PITPNM3, DOCK5, CDH23, TTLL6, TMEM222, CEP128, SFTA3, DAB1, PKHD1, PMS1, VWA3B, DLGAP1, GABRB1, AADACL3, SRBD1, PLSCR3, ARID1A, INSC, MSRA, EXT1, SPP2, LOXHD1,
MARCHF1, MTHFR, SLIT3, MVK, MROH2A, RAI1, MTUS1, ADGRB3, SASH1, ONECUT2
